# HP_CLONUS

Organism: Homo sapiens
Source: MSigDB 2026.2.Hs, Human Phenotype Ontology

Clonus. A series of rhythmic and involuntary muscle contractions (at a frequency of about 5 to 7 Hz) that occur in response to an abruptly applied and sustained stretch. [https://orcid.org/0000-0002-0736-9199]

Members (153):
FA2H, TRMT2B, LMNB1, TSEN2, SIGMAR1, VAC14, SEPSECS, RTN2, EBF3, UCHL1, UGGT1, PGBD5, POMT1, DTYMK, MARS1, SPTBN2, OCRL, ABCD1, POMT2, PI4KA, CD40LG, PRPS1, MYL2, VPS37A, GCSH,
SPTLC2, ATP13A2, ERLIN2, TARDBP, VCP, RNU4-2, RAB3GAP2, SLC25A21, ANO10, KPNA3, PTS, SELENOI, KLC2, SYNE1, AHDC1, TCEAL1, SLC6A9, RUSC2, KCNQ3, PIGP, PC, CRELD1, SORD, SLC2A3, OSTM1,
CYP7B1, NDP, ATP6AP2, CYP27A1, SMG9, SLC25A15, SPTLC1, RNASEH1, NIPA1, SLC1A4, SV2A, SPART, HTRA2, DNM1, EXTL3, HTT, ALDH3A2, GFM2, KLC4, NADK2, SLC16A2, ASNS, POU3F4, SETX, WASHC5,
NFU1, UBAP1, SAMD9L, SOD1, CCT5, PLA2G6, UFC1, KIF5A, TRAK1, GTF3C3, ITPR1, CAMLG, ADGRG1, NOTCH3, POMK, ATL1, PEX1, TUBA4A, POMGNT1, MTRFR, AMPD2, PRUNE1, PSAP, SLC33A1, NDUFS8,
REEP1, TANGO2, FGF13, WDR83OS, KIF1A, ELFN1, GALC, UBQLN2, SLC39A14, INPP4A, FUS, AARS1, SEL1L, EMILIN1, MED17, SPTBN1, HIKESHI, ALS2, GMPPB, KCNT1, KIF1C, PIGT, KDM1A, SPG11, PET100,
GOLGA2, MSL2, SLC52A3, ZFYVE26, FKRP, RAB18, NT5C2, TIMM8A, CARS1, ABCB7, PEX16, BRAT1, CAPN1, DNM1L, ERLIN1, GNE, SPAST, GBA2, CCDC88C, CAV1, STUB1, SLC44A1, MICU1, NSD1, KCNQ2,
COQ4, USP8, TIMM50

Exact source: HP:0002169
